Organism: Homo sapiens
Source: Enrichr library Rummagene signatures
Set type: gene sets mined from supplementary tables of open-access papers
Resource: https://rummagene.com/

Labelled up (11):
GAS2 ACADM ABHD6 USP3 PRR5L NOS1AP SLC27A2 CCDC122 FABP2 FUT1 EBPL

Gene set: PMC8668154-NIHMS1759313-supplement-4.xlsx-FED H4K12bhb Only TA up-Unnamed 1
Study: PMC8668154
